Kinase: RNASEL (ribonuclease L) (part 1 of 2)
Species: Homo sapiens
Database: KEA3, STRING library
Content: functional partners from STRING

Associated proteins (4074):
CGAS, CFC1, FRAS1, SNRPD3, FLII, WDFY3, ZNF821, INS, BAK1, RHOXF1, SLC2A12, PAK3, CCNG2, CSNK2A2, NEK2, KIF1A, KIRREL1, DOCK9, PRRX2, ZNF148, ZNF664, LBR, EGFL6, KIF4A, NACC1,
WDR86, ACTR3, IQCB1, NFKBIZ, ZNF586, ZNF57, PPM1N, ZNF233, GRK4, RFX4, PDZRN4, SLC2A14, DNAJC2, TRIM3, ATOH1, EIF4G3, NHERF4, LNX2, RAB39B, TPBG, EIF2AK2, CYB5R4, TOMM20, TXNDC16, RAP2B,
ZNF850, BMP7, ARL13B, APPL1, PPIF, GRK7, INHBC, MX2, AGO4, ATG5, ATF3, RIPK4, KLHDC1, PTPRA, UBQLN1, ZFPM1, KLF7, CCNF, EEF2, PDK1, UBE2G1, ZNF513, ZNF563, RASL12, PGAP1,
KRAS, STYXL2, GABARAPL2, RASA1, PALS1, DUSP10, KIDINS220, F12, MYH15, AZGP1, FOXK1, ZAP70, ASAP3, ZNF443, LSAMP, EPHA1, FBXW7, DRC11L, TRIM38, CD209, ZNF445, SLC2A8, MTOR, LONRF3, KLF3,
MXD1, ASF1A, ALG11, PODNL1, CDA, TPTE2, ACO2, SH2D3A, CDK18, MRPL16, ZNF174, ZNF696, WDFY4, RAB4B, FOXR1, SDHB, ARL5B, VRK2, PSMA3, FRK, FIGN, PRKDC, AFG3L2, IL1B, IRF1,
OAS1, GABARAPL1, ZNF408, IL10RB, C18orf32, SHKBP1, ZNF43, ZNF10, IFI44L, KAT6B, TRAF3, ABCC11, GNMT, TIA1, SLC2A2, TUBB8B, NELL1, ARV1, LPP, HERC4, NACAD, CFTR, CATSPER1, G3BP1, NRCAM,
UBE2D2, AGAP14P, ZNF512B, KCNIP1, SDK2, CASP2, TUT7, DYRK1B, CSNK1D, KIF3C, CLK2, TRIM32, NGF, APPL2, NAP1L6P, IP6K2, RELB, FOXN3, ZNF561, ALS2, DDX23, TNFAIP2, ZNF800, SCN1A, LEPROTL1,
RNF139, SULT1E1, PARP1, PDK4, ZNF160, PRKN, CABP2, BARD1, UBA5, ELAPOR2, TUBE1, FOXD3, NUMB, H4C1, LRRC18, ZNF2, MYH7B, PPIL1, ZNF768, NTF3, CSAD, AKT2, ACE2, ZBTB24, ZNF208,
ATG4D, SYNRG, ZBTB32, XPO1, CLIC1, SLC45A3, MYO10, KIF2B, ZNF350, ENDOG, SFRP1, ZFP30, TGFBRAP1, ZNF502, SMARCC2, ZNF337, USP9X, TDRD12, NEDD4L, NFYB, TMX4, NOTCH4, ATAD2, MOCS3, RSU1,
IFNLR1, FKBP1A, FOXD4L3, MYO1H, CPSF3, BATF2, RIT2, TENT5A, FOXC2, ZNF253, PPIB, PSMB11, CSNK1G3, TLR5, UBE2E3, ATP6V0D2, KIF7, FKBP14, PIM1, ZNF552, TTBK2, ZNF493, UGP2, KIF26A, HBS1L,
RAB21, CUL3, KPNA2, TXNRD1, H3C15, NBR1, FBN3, ZNF546, RASGRP2, ZNF454, E2F6, ZNF808, ABCG1, ZNF792, ANKRD40, SGTB, XBP1, ABCD4, TRPS1, ZNF622, ZNF500, CDK6, RLF, ZNF235, POTEH,
APOBEC3G, NEURL1, NEURL3, CCNB1, TUBAL3, SYK, UBLCP1, ATP7B, PRDM8, FOXA3, LRRC58, TMTC2, YWHAG, PRKAA1, VTI1B, CT55, FBXW8, DCTN5, PAIP1, RAB20, PPM1A, EGFL8, ZNF678, REST, PIGA,
RABEPK, KIF27, LRRN1, SUSD1, LINGO4, NWD1, ZNF7, PABPC1L2B, PHLPP2, STUB1, SCARA3, OS9, ZNF436, ZFP69, ZBTB8B, LRR1, IFI6, XRN1, ARL16, KLF5, ECT2L, KAT7, ZNF296, KPNA7, ZNF626,
HUNK, PPP3R2, ZNF623, MSTN, ZNF555, BUB1B-PAK6, CLIP4, CIB4, LIMS2, DUSP12, RAD51D, RAB2B, MLXIP, CIB1, CCNO, TREX1, RABGEF1, GLI4, EXOC3L2, CDC25B, ZBTB40, ZNF75A, FBXO42, ZNF529, FREM2,
ZNF550, IGSF10, RGS5, AR, DDX17, CD79B, KLF1, MYH9, SNCAIP, ZNF329, LGR4, CACNA1G, FHL3, TMX3, TRAF2, EGFL7, PTPN18, DYRK3, ZNF610, PTPN3, MATN4, ZNF280A, EML6, DDX21, CHADL,
PHF13, EPS15L1, DICER1, PABPC1L2A, FRS2, EPHA8, PPM1L, ZNF681, SCN7A, ZNF280D, PPIAL4G, GSTP1, INS-IGF2, MSMB, CDK15, PATJ, EFCAB13, LRWD1, NRARP, NCK1, CNTN2, PHF20L1, COA7, PPP2R3A, PRKCQ,
SIL1, SAMD9, ATP8B3, MYH11, BAX, ZNF132, KDM8, DOCK2, ABCG2, TRIM65, ABCC9, RAB5B, ZNF648, DIS3L2, ZRANB3, HDAC10, DYTN, LRRC28, ZNF775, PGA5, CACUL1, ZFP37, ERAP2, SCGN, KPNA3,
KIF3A, NF1, LRRC4, ZNF576, H3C1, RADIL, RAB14, FAM76B, ZNF707, HUWE1, USB1, AGAP1, BMP4, KIFC2, PPIL6, TAF8, DSTN, GLI2, NKTR, ISYNA1, PLCD4, CEACAM18, NHERF1, HDAC5, WDR64,
MYL12A, LRIG1, PDZD11, IFNG, PTPRH, GLB1L3, CALU, ARL11, ZSCAN29, ZNF106, ATP10D, SLC67A1, NCAM1, PLAGL2, P4HB, POLI, RHOB, FRS3, CTDSPL, GZMA, ZNF668, GIT1, ZNF229, DNMBP, SPCS3,
RRM1, ZNF165, GPT, ATP10A, MYO3B, TLR8, CALM2, ZNF461, SH2D1B, ZNF761, TAB2, MYBL1, DNAH3, SCAF8, PYGL, FBLN7, ZBTB44, H3C12, RESP18, DHX58, INHBE, SMARCA5, PHF20, NEGR1, CCR5,
ZNF384, ZNF69, MAF, RAB11B, ABCA6, TLL2, KAT2B, PSMA5, LRRC70, PSMC5, ZNF789, ELAVL1, ZNF695, HESX1, HERC1, LDB3, SLC9B1, G3BP2, FKBP5, YWHAB, SLIT3, USP24, IL2, CTSD, PPP1R15A,
FOXJ1, SUZ12, MYH7, ZNF470, VPREB1, MYO19, GPR180, GNAQ, ABCE1, ZNF28, IFNA17, ACTG2, MCF2L, MAP3K1, ZNF382, ADAP2, RHOC, TLR2, ZNF728, SOD2, SERPINE2, RHOD, MXI1, ZNF212, IRF9,
PGBD1, ZNF205, PTPRG, RGS12, TLR7, BRF2, ACTL10, HSF1, SYNGAP1, RASL11B, TPCN1, ARL1, FAM184B, UBE2L3, LRRC49, TXNIP, BCL2, DMD, IFIH1, NRROS, ZNF688, CHD3, RPL17, OSR1, GRK6,
CHEK1, MELK, TRIM34, KIF20A, PSMB1, PPP2R5C, BRCA2, APC, CHD4, LRRC3, KIF5B, ZNF484, LMO2, ZNF724, UBL7, MAPK13, FOXN2, FKBP4, CNTN1, SEL1L, CHMP5, RPS6KB1, VAPA, ZNF414, ACTL7A,
RNFT1, PRP4K, CDC20B, H4C13, MGA, PTPN7, IFITM1, PI4KB, RNF8, EP400P1, EFNB1, TFAM, EXOC3L1, CACNA1F, MAVS, ZNF85, VPS39, LRRC2, GRAPL, IRS2, LRIT2, MAST1, ZFP36, ZNF729, DNAJC1,
MAPKAP1, PLCE1, IGHV3-15, PRPF6, AURKC, NOS2, YWHAQ, PLAGL1, EVPLL, PPIE, WDR38, ZNF486, KIF14, CDC34, CNTN5, ABCC2, MYO9B, PXN, ZNF282, ZNF438, PDZRN3, ZNF827, DRGX, MAGI2, LRRC1,
ASCC1, GDF7, BOLA2B, LRRC4B, ATG12, MMAB, PTPA, MYL6B, FOXD4L6, ZXDC, SGK2, LRRC37A, PTPRB, TRIM28, KLF13, REM1, POMT2, CRK, CUL5, HRAS, TTC33, LRTM2, CARD18, ZNF564, DNM1L,
ZBTB7C, SCYL3, DDX39B, RASD1, DNAJA4, IGHV3-43D, DUSP4, FOXI3, PRG3, BYSL, EMB, RHOXF2B, DHCR7, BCL11B, RAC2, ZNF665, RASGRP3, ORMDL3, ZBTB8A, SFN, MEF2D, LMO1, SIRT5, SRC, PLCZ1,
BHLHE41, NAP1L1, ZNF679, MCF2, ARF3, GNAT3, GP5, CSNK2B, ZNF560, HOXB13, ZNF583, WHRN, ABAT, DUX4L5, ZNF567, SLIT2, ZNF646, SGK1, SOS1, PPP2R5A, MYL11, PAX8, CABP7, AIF1, ZBTB18,
SYNE1, SLMAP, EGR3, SYP, RPA4, SH3PXD2B, CHD6, SMG7, TAMALIN, LRRTM4, CDKN1B, ITGB4, NCS1, PLK2, ZNF771, CORO1A, FKBP7, STK32C, FLNB, CNTRL, TNKS, ZNF107, DLK2, LINGO2, PASK,
KIFC3, MAP3K9, RPL30, SOCS2, HECW2, ATXN2, GK5, CRB2, PLS3, CRIP1, PAK1, FZR1, ZNF283, AP2A2, HERC3, XRCC3, OPCML, BMP6, CDC25C, RBM8A, ACTA2, GRK1, NRAS, ZNF793, FOXD2,
GNB1L, CKS1B, PSMA8, PCSK1, ABI2, DMXL1, GYS2, PLXNB1, CTDSPL2, CYCS, ZNF565, UBA6, ZNF430, VCPIP1, CHP1, KMT2B, ZNF846, ZNF146, PRKX, SHC2, PIDD1, ENDOU, KIAA1755, ZNF875, PARP14,
RNF145, ZNF335, SIRT1, ZNF215, TRAF1, NOD2, RAC3, PPP1R7, CDK4, PODN, PSMC3, CFC1B, INPPL1, DOK2, ZNF697, GNAT1, RFX6, HSFX2, REM2, CD180, RAB17, GLI1, CASKIN2, FBN1, ATG4B,
GRIN1, EVPL, NELL2, IFI16, INHBB, ZNF718, PPP3CC, ZNF143, UBE2O, MICAL3, MATN1, MAP3K2, APC2, DERL2, NCOR2, ZNF410, FEZF1, ZNF605, SPTB, ZNF217, IPO11, DVL2, SYNPO2L, ZNF599, UAP1L1,
ZNF319, ZNF304, PARD6G, ZNF469, IFIT3, REV1, RAB5C, FN1, HSPA6, PPP1R8, SURF4, TCF12, NLRP11, NODAL, PGBD2, ZIC4, MAP2K1, LRRC30, FRY, ATP12A, SLC11A2, CEP97, ZNF558, MAGIX, ZYX,
CIB2, PTPN22, NPEPPS, CXCR4, LRRC59, STK38, RAB42, LTBP4, RRAS, DOK1, ZNF300, LTBP1, PHF23, FBXW11, IFITM5, IGDCC3, MAPK14, IFNA5, PABPN1, FBLN1, ZNF582, ZNF614, CNTN6, RPL10L, RPL6,
HDAC1, CCNP, ATP8A2, ZZEF1, LMO3, SYNPO2, HSP90B1, SPNS1, KCNIP2, ZBTB37, ZNF749, ETNK2, PABPC1, MUC1, ZFX, SLC9C2, LRRN3, UBB, TNS3, ATP2B3, E2F2, ZNF829, PPP1R16B, PTPRQ, KRABD1,
LRRN2, LRTM1, FKBP6, PAK4, RNASE13, FMN2, NUDT12, MST1R, ZNF26, BCL11A, MYSM1, ZNF865, SDK1, FOXJ3, HERC2, GDF2, FOXC1, LNX1, STARD9, HNRNPA1, EPRS1, RICTOR, GANAB, LHX6, ARL6,
WWP2, SMG5, VWDE, ZNF589, OCM, UBE2G2, ALAS1, FBXO24, PLAG1, ATP2C1, EFCAB6, MPP4, HRC, PLCL1, HGFAC, ABCA9, NYX, ZNF418, ZNF90, TRADD, NPL, ACAP3, EPHB4, ZSCAN5C, CCNA2,
DUX4L4, L1CAM, SMARCA1, FHL5, KLF14, CD69, MIF, PPP1CC, NVL, PGC, TRIP12, ZNF777, IFT80, TNKS2, CASP14, UGGT1, AP3D1, TMEM109, GDF11, PGA3, ARL4C, ERCC6L2, POTED, CNKSR1, ZSCAN16,
STXBP5L, H4C3, LINGO3, GPN2, RNASEH1, TMX1, STN1, LRRC8B, CXCR3, GNAZ, GSC, RAX, SH3YL1, CARD10, MOV10L1, EPHB6, FERMT2, GRK5, CCDC144A, LRIT3, HSF4, IFIT1, ZNF491, WTIP, NLRP14,
IREB2, AGAP10P, PARP16, ITGB1, DDX56, JUNB, CASP16P, IFNGR1, NDUFAB1, HDAC2, DUSP3, CDK16, CALN1, ZNF606, ZBTB11, ATP11C, ZBTB20, NTF4, TBKBP1, ZFYVE1, GNAO1, RNASE2, ZNF444, SOCS5, ZSCAN1,
NFASC, EPPK1, TRNT1, ACTR2, LRRK1, LRFN1, YEATS2, DDX3X, MECOM, DUSP6, PLD1, CABP1, RAG2, IL1RAPL1, PRKACG, NACC2, SOCS7, PSD4, TDRD1, ZNF562, ZNF823, ZNF813, ZNF93, EML3, RAB24,
LRRC69, POLA2, ARL17A, MOSPD3, PLEKHA5, IFNA2, DMWD, CALML6, ZNF732, PAX7, FEZF2, ZNF417, PTK2B, ZNF669, RGS4, LRFN2, KLC3, CDC14A, RASL11A, ARFGAP3, DDX19A, LRRC37A3, BRDT, NAA25, ZBTB49,
CSTF2, EYA1, PPIA, ZNF700, RPS6KB2, ZSCAN2, ZNFX1, MLKL, HIC1, ZNF571, USP7, DNAJA1, ZNF781, ZNF121, ARL14, SP1, SPECC1L, MOGS, MED13, EPHA3, ZNF324, WEE1, STK32A, DOK3, PTPN13,
IL18, ZIC1, HMX3, PTPRN, ZNF74, KLC4, NOL9, SETMAR, BDNF, PRDM15, CCL4, TRIM51, PGLYRP1, AGO3, TUBB4B, PLCB4, INPP5K, ILKAP, NEDD8-MDP1, SHC1, ST20, KLHL24, TTF1, CCL2, ZNF843,
DNM2, CORO2B, ISG15, KIF21B, USP48, IFIT1B, PSME4, UBE2B, JADE2, KLF6, SEC31B, PDP2, GUCA1B, FBLN5, SERGEF, ATCAY, STAT5A, RAC1, SPTBN4, SRP54, TUBA3E, ZBTB10, GOPC, ZNF396, DSCAM,
RCCD1, TRIM5, ABCB6, GAS2, TIMM50, KIF5C, ARF5, EZR, PKN2, ABCA8, ISG20L2, ZNF45, ZSCAN12, PLCG2, MCMDC2, USP25, HIPK2, MEFV, RAD23A, VAV2, EGFLAM, MPHOSPH8, MYO1D, CYB5A, DLGAP5,
ZNF766, ATG4A, PPEF2, OMD, ANK2, MAP3K3, PFN2, ZNF735, PTPN12, H3C7, MICALL2, NACA, EDEM2, BRF1, RHBDL3, PFN4, ZNF674, ATP13A4, KIF4B, ZNF592, IRF6, DSTYK, SKP1, GEM, CARD8,
PALS2, PDLIM5, GNAL, ATRX, SCUBE2, DOCK1, LGR5, ZNF449, CORO1C, PPP2R5E, PTPN9, CLK4, CACTIN, RCVRN, ZBTB42, GUCA1C, FLNC, ATG7, ZNF202, MLST8, RASGRF2, GK, VTI1A, RGS3, KIF3B,
PPP2R3B, DUX4L2, PAN2, ZNF394, CHUK, DNAJA2, CALML3, TBL1XR1, SYNJ1, SUPT16H, MCM3, IDO1, PRICKLE1, HHATL, SMC1B, CRY1, MAP3K10, TMTC3, PPP2R5D, EYS, EIF4H, PSMC4, MAP1S, TRIM43, HIF1AN,
GANC, AFG2A, ABCB9, PTPN5, DHX9, PIWIL1, MYNN, PTPN14, DOCK5, ZNF575, PTPN23, EIF2AK3, AGAP2, NFYA, APOBEC3A, CD74, CCL5, SAMSN1, CUL2, PPM1B, BCS1L, GNAT2, PHF21A, RSAD2, DDI1,
ADAP1, IL13, ZNF440, ASPN, UBR5, TUBG2, WEE2, RGS19, MYO6, KIF17, DNAJC10, VARS1, ZKSCAN2, CDC25A, ZNF41, ZNF516, PARD3, CABP4, MAPK12, CH25H, H3C14, RAD51B, ZNF100, RAB11A, ZNF507,
USP34, FOXD4L4, PRSS50, PRICKLE4, TRIP6, ACP7, ORC5, RGS2, ZSCAN5A, PPID, ATP11B, GATA2, FLNA, E2F3, RHOA, ZNF112, EFEMP1, FEN1, ACTL9, ZNF407, ASB1, SCYL1, AMH, TOMM20L, MYO7A,
RASAL3, ATP13A3, ZNF177, SPECC1, RALA, ZNF25, USH2A, DLL3, ZNF213, PBRM1, RYK, ZNF544, PEX6, ARL17B, MYH4, ABL1, BAZ2A, ZNF98, ABCA13, GK2, ZNF492, VAV3, MED15, ZNF316, EXOC7,
PPIG, SCEL, PSMA1, ZNF311, ZNF367, CYB5D1, UBQLN2, DUX4L3, ANKHD1, LRRC40, PSMD6, ZRANB1, POGZ, AGO1, DKC1, HDAC11, IRF5, SP140, ZNF785, KATNAL2, HDAC6, ZNF770, RAD54L, CALB1, SRCAP,
EFEMP2, CTBP1, ANKS1B, CUL4B, IGLL5, ZNF70, DLGAP1, ANG, VWA1, SMC1A, SAMD5, TICAM1, DDX24, ASZ1, USP14, RGSL1, EFNA1, GLIS1, LRRC10B, BRD8, GART, EPB41, AHSA2P, KIF19, UBE2E2,
IRF7, ZNF35, MAP2K2, AKT1, ACTG1, PTPRO, KIF23, HDAC8, ZNF275, RGS18, ANKRA2, KDELR2, CLK1, DST, WDR33, TSSK4, FIGNL1, TADA2B, PIK3CG, IL6, DMBX1, ZFAND1, UBE2I, HSPA1L, IRAK1,
MATN2, TRIM60, PPP3CA, IKBKB, ZNF740, CIT, CD28, ATP6V0D1, LIMS3, MGAM, RPTOR, KDM6A, ZNF682, ZNF578, FBXW10B, ZNF506, LRRC37A2, CDKN3, SLC2A1, ESR2, USP18, IFNB1, OPTC, LRSAM1, ZNF184,
ARL4A, BRWD1, PLEKHA7, AP1G1, ZNF717, ABCB1, SCAND3, LMO4, FBLN2, LRFN5, KIF5A, MYO1A, ATMIN, CETN3, ZNF234, PTPN20, ZNF124, TESC, ZNF287, AGAP3, PABPC4L, RREB1, IL10RA, CRIP2, ZNF566,
KLF8, ZNF416, HELZ2, ZBTB6, MYO3A, CACNA1E, ELAPOR1, DDX41, PRDM9, GDF6, ZNF14, PAX4, ATAD2B, ZNF624, ATP8B2, NOTCH3, LRRC39, HNRNPA1L2, MAPK15, GRAP, MAD1L1, H3C8, ZNF736, KAT6A, SCRIB,
HSP90AA1, CACNA1A, H3-5, BAZ1A, HEY2, RHO, ZNF44, GABARAP, USP28, CYP3A4, CPVL, WWC1, ATP1A4, ZNF48, CHFR, SLC2A13, DDX5, LRRC52, HLA-F, PPIC, IGSF9B, PDILT, ZNF540, MLLT3, SUGT1,
H4C8, CARD17P, GOLGA6L2, IFI44, ZNF676, PTPRD, CD274, ZNF536, CALM3, CAP2, ZBTB7B, ABCG8, DELE1, NOC3L, CECR2, CFL2, SP6, THAP1, DCP2, ZNF654, H4C14, CDC14B, ERCC6L, NACA2, ABCB11,
NUCLEOLIN, EP400, ZNF267, ZNF835, HSPA4L, TP53I11, TUBA3D, FKBP3, PSMD1, GAS2L2, IRAK3, RAB12, HLTF, XPO5, JAK3, ZNF556, IGHV4-38-2, YEATS4, ABCA3, WDR77, RHOBTB3, LRIT1, DNA2, RNH1, EML4,
LEO1, ALG1L1P, ZBTB7A, ZNF788P, PRELP, APAF1, KLC2, RTN4R, ZNF222, TXNDC5, SMAP1, CDC42, ZNF585B, TBL1X, EXOC3, RPL10, HPCAL4, LGR6, ABCC1, ZNF483, FOXP4, PHGDH, ZNF263, ZFAND4, UBE2J1,
CASP6, ZFAND6, BRSK1, SLC23A3, IFITM2, H3C6, CFL1, HECTD4, HMCN2, E2F5, HLA-B, PHIP, CASP10, DHX33, MFN1, NOD1, TRAF5, CD81, CRIPTO, ACTR10, PPM1G, NALCN, DMTF1, CPNE3, BRCA1,
RGS9, FLRT3, PDLIM3, DROSHA, FBH1, TOPBP1, IGF1R, MYOD1, ZNF24, MAPK9, DAAM1, RNF135, FOXR2, ZNF597, DUSP16, TTBK1, LNPEP, SPTAN1, EFNA2, MATN3, ZNF670, HIVEP1, LY6E, LYST, PPP2CA,
PARD6B, ZNF662, GATA5, CD47, MAP3K7, ZNF497, STYX, PLCB3, ZNF689, ERVW-1, RGS6, IFIT2, LIMA1, CSRP3, PTPN21, RELA, TXNDC2, FBXW2, ERBB2, ZNF621, DYRK2, OAS3, SAMD9L, ERN1, FKBP8,
POP7, PATZ1, TRIM6, GTF3A, LRCH3, PRKAB2, CTDSP1, ANKRD42, CKAP5, ACTL6A, TPTE, ZNF600, HACE1, KIF11, TRIM22, UBASH3B, CD80, PSMA4, CPSF4, CLPB, PDE4D, GUK1, LRRN4, ACTN4, ZNF783,
ZNF727, CSNK1E, STK40, DGCR8, RHOF, MOS, CPLANE2, POTEB2, KLF17, SP3, IRF4, EPHB1, DUSP14, MAP1LC3B2, ZNF439, ISL1, MYO16, CHP2, PSMD4, BCL6, FOXA1, VDR, ZNF799, IRAK2, BMP2K,
ALX4, ANKRD35, BPTF, ZNF541, ZSCAN5DP, OGN, ZBTB47, BRD3, PML, GDF5, ZSCAN5B, HECTD3, USP32, RIPK2, FOXF1, ZNF292, RHOV, ARFGAP2, MYO1B, ATP2B1, IGF1, FOXD4L5, ZNF653, SSH3, EDEM1,
ZNF30, ENPEP, MYH14, ZNF280C, DLGAP2, MAP3K14, PLK1, OBSCN, ZNF691, RAB7B, PABPC3, BMP3, ACTN3, CYTH4, CDKN1A, LTBP3, CCNA1, CETN1, ACP5, FKBP2, MSH2, CHKA, CASP7, MCM5, MAP1B,
ZNF594, ZNF22, ZNF347, VAV1, MX1, H4C4, KCMF1, IL13RA1, VSNL1, SP4, CNTN4, LRRC19, RSPRY1, TUBA8, EIF4A1, ABCC5, ASCC3, RASGRF1, PSMD13, WDR59, LRRC55, LRRCC1, B2M, AP4E1, PHF21B,
ATP2A3, ARFGAP1, CXCL10, ARL10, WDR17, ACTR8, MAP1LC3C, DUSP7, PDZD7, DNAH8, ANKRD27, RAB9B, MAGI3, GBP2, HSPA5, MTHFR, PDK3, ZNF274, TPCN2, ZNF92, CUL1, KIAA1586, ZNF570, ZNF680, DCP1A,
HSPA13, ZSCAN31, ZNF280B, IQSEC2, A1BG-AS1, LRRC3B, DDX10, FAT4, HEYL, SYNE2, STK11, IL13RA2, MYO7B, CHD7, KCTD20, IFNL1, ZNF182, SP5, IKBKE, IFI27, ZNF525, RAB31, LRRFIP1, ZFP14, MACROH2A1,
RHOBTB2, PPIAL4D, PSMC2, LRFN3, POTEM, DOK6, BRD2, LRRD1, EFCAB9, TUBD1, BMP5, WAS, ZBTB9, LRRC53, ZSCAN30, DDX31, ZNF737, SEC23A, ZNF232, ZNF618, ZSCAN4, KPNB1, CALR, IGHMBP2, ATF6B,
PPIL2, PRDM16, PDLIM7, PLD6, CARD16, FADD, HPCA, CHD8, ZKSCAN4, CXCR2, DUSP19, GFI1B, ACTBL2, ZSCAN23, MZF1, GBA2, ZNF473, RHOT2, DAAM2, ZNF644, ZNF324B, TRIL, GDF3, ECM2, ZNF195,
POLR3B, TBL2, KIF21A, RAD51, PRKACA, ZFAT, PRIM1, ALG12, PIM3, MAPK1, CXCL11, FMNL1, IKZF5, GBP5, ACTA1, RERGL, LONRF2, LRRTM3, RCBTB1, AFG2B, PSD, RAP1B, ERP27, ZNF579, ATP2C2,
ADPRM, RBBP6, DLG1, CIB3, ZNF701, TAF7L, PPP6C, MET, PRDM13, IL4, ALG1, RPL14, CAPZB, ZNF354C, FOXK2, TXN, ZNF667, XRRA1, CSNK1G1, DNAH6, UBA2, MYL9, ARX, ZNF574, CAPRIN1,
CALM1, IFI35, PFN1, GATA1, PRDM6, RFX8, H4C2, PTPRR, BCAP31, GNB5, ZNF276, AURKA, PTPN11, PARVB, FOXN4, ZBTB17, EML1, ZNF512, IL15, SPTBN5, SP2, LRRC63, GATA4, FOXI2, IL4I1,
ZNF629, SHOX2, OTUD7A, HFE, LRRTM1, DHX8, MOV10, KCNIP3, HMX1, SMTNL1, KALRN, LRG1, KLF11, MRTO4, PKMYT1, CCNE2, SCN9A, RHOXF2, ITGA2, MYO15A, KRABD4, HECTD1, WDR18, FGGY, CD82,
EIF5, PRRX1, LPIN2, ANKRD39, PKN3, CLMN, MAZ, SPATA21, LRRIQ3, BRWD3, ZNF8, STAMBPL1, RNF151, ZNF518B, YWHAE, IPCEF1, E2F1, CXorf38, TUBB1, ZSCAN20, ZNF641, PPP2R3C, ZNF518A, ATOH7, AP2A1
